Organism: Sus scrofa
Source: Gene Ontology annotations
Aspect: biological process
Evidence codes: IEA electronic annotation; ISS sequence or structural similarity

Genes annotated directly (2):
- APOD (apolipoprotein D): involved in, IEA; ISS
- PTN (pleiotrophin): involved in, ISS; IEA

Genes annotated directly: involved in, IEA (4):
APOA5 CDKN1A MDK NINJ1

Further genes annotated to more specific terms (17):
- ERBB4 (erb-b2 receptor tyrosine kinase 4)
- CFLAR (CASP8 and FADD like apoptosis regulator)
- CCN3 (cellular communication network factor 3)
- VPS54 (VPS54 subunit of GARP complex)
- MYMX (myomixer, myoblast fusion factor)
- PTGFRN (prostaglandin F2 receptor inhibitor)
- AKIRIN1 (akirin 1)
- CD9 (CD9 molecule)
- FZD9 (frizzled class receptor 9)
- SELENON (selenoprotein N)
- HDGFL2 (HDGF like 2)
- MSTN (myostatin)
- YAP1 (Yes1 associated transcriptional regulator)
- GATA4 (GATA binding protein 4)
- CD81 (CD81 molecule)
- ANXA1 (annexin A1)
- MYOD1 (myogenic differentiation 1)

GO term: tissue regeneration
The regrowth of lost or destroyed tissues.
Identifier: GO:0042246
Parent terms: is a regeneration; is a developmental growth; is a animal gross anatomical part developmental process
Child terms with annotated genes: skeletal muscle tissue regeneration (11); cardiac muscle tissue regeneration (3); neural tissue regeneration (1); bone regeneration (2)
